pelvis
Homo sapiens, Harmonizome dataset GeneRIF Biological Term Annotations

The inferior portion of the trunk of the body, bounded anteriorly and laterally by the two hip bones and posteriorly by the sacrum and coccyx. The pelvis is divided by a plane passing through the terminal lines into the pelvis major superiorly and the pelvis minor inferiorly. (BRENDA Tissue and Enzyme Source Ontology, BTO_0001006)

Set type: biological term
Association: gene-biological term associations from literature-supported statements describing functions of genes
Measurement: association by literature curation

Genes (9):
- ACE (angiotensin I converting enzyme)
- ADRA1A (adrenoceptor alpha 1A)
- ADRA1B (adrenoceptor alpha 1B)
- ADRA1D (adrenoceptor alpha 1D)
- ERBB2 (erb-b2 receptor tyrosine kinase 2)
- MACC1 (MET transcriptional regulator MACC1)
- PREP (prolyl endopeptidase)
- TBX15 (T-box transcription factor 15)
- TP53 (tumor protein p53)
